microRNA set: Chromosome UScaf3389
Species: Sus scrofa
Database: miEAA, miRBase Chromosomes precursor

microRNAs (1):
- ssc-mir-339-2
